HX-640
Homo sapiens, Probes & Drugs

Targets (5):
- RXRB (retinoid X receptor beta): biochemical pActivity 6.1
- RARA (retinoic acid receptor alpha): biochemical pActivity 5.8
- RXRA (retinoid X receptor alpha): biochemical pActivity 5.75
- RXRG (retinoid X receptor gamma): biochemical pActivity 6.0
- RARB (retinoic acid receptor beta): biochemical pActivity 6.09
